# SNARE binding (GO:0000149)

Organism: Homo sapiens
Source: miEAA, GO Annotations indirect mature

microRNAs (738):
hsa-let-7a-3p, hsa-let-7a-5p, hsa-let-7b-3p, hsa-let-7b-5p, hsa-let-7c-5p, hsa-let-7d-5p, hsa-let-7e-5p, hsa-let-7f-1-3p, hsa-let-7f-2-3p, hsa-let-7f-5p, hsa-let-7g-5p, hsa-let-7i-5p, hsa-miR-1-3p, hsa-miR-100-3p, hsa-miR-100-5p, hsa-miR-101-3p, hsa-miR-103a-3p, hsa-miR-106a-5p, hsa-miR-106b-5p, hsa-miR-107, hsa-miR-10a-5p, hsa-miR-10b-5p, hsa-miR-1180-5p, hsa-miR-1184, hsa-miR-1185-1-3p,
hsa-miR-1185-2-3p, hsa-miR-1205, hsa-miR-1207-5p, hsa-miR-1225-3p, hsa-miR-1226-3p, hsa-miR-1228-3p, hsa-miR-122b-5p, hsa-miR-1233-3p, hsa-miR-1237-5p, hsa-miR-124-3p, hsa-miR-1245a, hsa-miR-1247-3p, hsa-miR-1249-5p, hsa-miR-1250-3p, hsa-miR-1252-3p, hsa-miR-1252-5p, hsa-miR-1253, hsa-miR-125b-2-3p, hsa-miR-125b-5p, hsa-miR-1266-3p, hsa-miR-127-5p, hsa-miR-1271-3p, hsa-miR-1273h-5p, hsa-miR-1277-5p, hsa-miR-128-1-5p,
hsa-miR-128-2-5p, hsa-miR-1285-3p, hsa-miR-129-5p, hsa-miR-1293, hsa-miR-1294, hsa-miR-1295b-3p, hsa-miR-1305, hsa-miR-1306-5p, hsa-miR-130a-3p, hsa-miR-130b-3p, hsa-miR-130b-5p, hsa-miR-1321, hsa-miR-1343-3p, hsa-miR-136-3p, hsa-miR-138-2-3p, hsa-miR-139-3p, hsa-miR-141-5p, hsa-miR-142-3p, hsa-miR-143-3p, hsa-miR-144-3p, hsa-miR-1468-3p, hsa-miR-146a-5p, hsa-miR-148a-3p, hsa-miR-148b-3p, hsa-miR-149-3p,
hsa-miR-150-5p, hsa-miR-152-3p, hsa-miR-153-3p, hsa-miR-153-5p, hsa-miR-155-5p, hsa-miR-15a-5p, hsa-miR-15b-3p, hsa-miR-15b-5p, hsa-miR-16-5p, hsa-miR-17-3p, hsa-miR-17-5p, hsa-miR-181a-5p, hsa-miR-181b-5p, hsa-miR-181c-5p, hsa-miR-181d-5p, hsa-miR-1825, hsa-miR-1827, hsa-miR-183-3p, hsa-miR-183-5p, hsa-miR-184, hsa-miR-185-5p, hsa-miR-186-3p, hsa-miR-186-5p, hsa-miR-18a-3p, hsa-miR-18a-5p,
hsa-miR-18b-5p, hsa-miR-190a-3p, hsa-miR-1910-3p, hsa-miR-1913, hsa-miR-192-3p, hsa-miR-192-5p, hsa-miR-193b-3p, hsa-miR-195-5p, hsa-miR-196a-5p, hsa-miR-197-3p, hsa-miR-197-5p, hsa-miR-19a-3p, hsa-miR-19b-3p, hsa-miR-200b-3p, hsa-miR-200c-3p, hsa-miR-202-3p, hsa-miR-203a-3p, hsa-miR-203a-5p, hsa-miR-203b-3p, hsa-miR-205-3p, hsa-miR-205-5p, hsa-miR-2052, hsa-miR-206, hsa-miR-20a-3p, hsa-miR-20a-5p,
hsa-miR-20b-5p, hsa-miR-210-5p, hsa-miR-2113, hsa-miR-2115-3p, hsa-miR-2116-5p, hsa-miR-2117, hsa-miR-212-5p, hsa-miR-214-3p, hsa-miR-214-5p, hsa-miR-215-5p, hsa-miR-216b-3p, hsa-miR-218-5p, hsa-miR-22-3p, hsa-miR-22-5p, hsa-miR-222-3p, hsa-miR-2277-5p, hsa-miR-2355-5p, hsa-miR-24-3p, hsa-miR-25-3p, hsa-miR-2682-5p, hsa-miR-26a-1-3p, hsa-miR-26a-2-3p, hsa-miR-26b-5p, hsa-miR-27a-3p, hsa-miR-27a-5p,
hsa-miR-27b-3p, hsa-miR-2861, hsa-miR-296-3p, hsa-miR-296-5p, hsa-miR-297, hsa-miR-298, hsa-miR-299-5p, hsa-miR-29b-1-5p, hsa-miR-29b-2-5p, hsa-miR-300, hsa-miR-301a-3p, hsa-miR-301b-3p, hsa-miR-302a-3p, hsa-miR-302a-5p, hsa-miR-302b-3p, hsa-miR-302c-3p, hsa-miR-302d-3p, hsa-miR-302e, hsa-miR-3065-3p, hsa-miR-3065-5p, hsa-miR-3074-5p, hsa-miR-30a-5p, hsa-miR-30b-3p, hsa-miR-30b-5p, hsa-miR-30c-1-3p,
hsa-miR-30c-2-3p, hsa-miR-30c-5p, hsa-miR-30d-5p, hsa-miR-30e-5p, hsa-miR-3116, hsa-miR-3120-3p, hsa-miR-3121-3p, hsa-miR-3124-3p, hsa-miR-3129-3p, hsa-miR-3130-3p, hsa-miR-3132, hsa-miR-3133, hsa-miR-3138, hsa-miR-3141, hsa-miR-3143, hsa-miR-3145-5p, hsa-miR-3150a-5p, hsa-miR-3150b-3p, hsa-miR-3150b-5p, hsa-miR-3152-5p, hsa-miR-3154, hsa-miR-3158-5p, hsa-miR-3160-3p, hsa-miR-3163, hsa-miR-3171,
hsa-miR-3178, hsa-miR-3179, hsa-miR-3180-5p, hsa-miR-3183, hsa-miR-3185, hsa-miR-3187-5p, hsa-miR-3189-3p, hsa-miR-3190-5p, hsa-miR-32-5p, hsa-miR-3200-3p, hsa-miR-3202, hsa-miR-320a-3p, hsa-miR-320b, hsa-miR-320c, hsa-miR-320d, hsa-miR-324-3p, hsa-miR-326, hsa-miR-328-3p, hsa-miR-329-5p, hsa-miR-330-5p, hsa-miR-331-3p, hsa-miR-335-3p, hsa-miR-335-5p, hsa-miR-33a-5p, hsa-miR-33b-3p,
hsa-miR-342-3p, hsa-miR-34a-5p, hsa-miR-34b-3p, hsa-miR-34b-5p, hsa-miR-34c-5p, hsa-miR-3529-3p, hsa-miR-3612, hsa-miR-3613-3p, hsa-miR-3616-5p, hsa-miR-3619-5p, hsa-miR-3622a-3p, hsa-miR-3622b-3p, hsa-miR-363-5p, hsa-miR-3646, hsa-miR-3660, hsa-miR-3661, hsa-miR-3663-5p, hsa-miR-3666, hsa-miR-3668, hsa-miR-3670, hsa-miR-3675-3p, hsa-miR-3689a-3p, hsa-miR-3689b-3p, hsa-miR-3689c, hsa-miR-369-3p,
hsa-miR-3690, hsa-miR-3691-3p, hsa-miR-371a-3p, hsa-miR-372-3p, hsa-miR-373-3p, hsa-miR-374a-5p, hsa-miR-374b-5p, hsa-miR-375-3p, hsa-miR-377-3p, hsa-miR-377-5p, hsa-miR-378a-3p, hsa-miR-378a-5p, hsa-miR-378g, hsa-miR-378j, hsa-miR-381-3p, hsa-miR-382-3p, hsa-miR-383-3p, hsa-miR-3915, hsa-miR-3919, hsa-miR-3924, hsa-miR-3926, hsa-miR-3927-3p, hsa-miR-3928-3p, hsa-miR-3928-5p, hsa-miR-3929,
hsa-miR-3941, hsa-miR-3944-5p, hsa-miR-3960, hsa-miR-410-3p, hsa-miR-411-5p, hsa-miR-412-3p, hsa-miR-421, hsa-miR-424-5p, hsa-miR-4252, hsa-miR-4254, hsa-miR-4256, hsa-miR-4257, hsa-miR-4258, hsa-miR-4263, hsa-miR-4270, hsa-miR-4272, hsa-miR-4273, hsa-miR-4284, hsa-miR-4287, hsa-miR-429, hsa-miR-4291, hsa-miR-4292, hsa-miR-4295, hsa-miR-4297, hsa-miR-4306,
hsa-miR-4307, hsa-miR-4308, hsa-miR-4312, hsa-miR-4313, hsa-miR-4316, hsa-miR-432-5p, hsa-miR-4320, hsa-miR-4328, hsa-miR-4423-3p, hsa-miR-4429, hsa-miR-4434, hsa-miR-4436b-3p, hsa-miR-4438, hsa-miR-4441, hsa-miR-4443, hsa-miR-4445-3p, hsa-miR-4445-5p, hsa-miR-4452, hsa-miR-4457, hsa-miR-4458, hsa-miR-4462, hsa-miR-4464, hsa-miR-4466, hsa-miR-4467, hsa-miR-4468,
hsa-miR-4476, hsa-miR-4478, hsa-miR-4480, hsa-miR-4481, hsa-miR-4482-3p, hsa-miR-4483, hsa-miR-4486, hsa-miR-4487, hsa-miR-4488, hsa-miR-449c-5p, hsa-miR-4500, hsa-miR-4505, hsa-miR-4510, hsa-miR-4514, hsa-miR-4516, hsa-miR-452-3p, hsa-miR-4520-3p, hsa-miR-4524a-5p, hsa-miR-4524b-5p, hsa-miR-4525, hsa-miR-4526, hsa-miR-4530, hsa-miR-4536-3p, hsa-miR-454-3p, hsa-miR-455-3p,
hsa-miR-4632-5p, hsa-miR-4635, hsa-miR-4638-3p, hsa-miR-4641, hsa-miR-4642, hsa-miR-4643, hsa-miR-4644, hsa-miR-4649-3p, hsa-miR-4650-3p, hsa-miR-4654, hsa-miR-4655-5p, hsa-miR-4659a-3p, hsa-miR-4659b-3p, hsa-miR-466, hsa-miR-4666a-3p, hsa-miR-4667-3p, hsa-miR-4668-5p, hsa-miR-4676-5p, hsa-miR-4677-5p, hsa-miR-4678, hsa-miR-4680-5p, hsa-miR-4684-5p, hsa-miR-4685-3p, hsa-miR-4685-5p, hsa-miR-4689,
hsa-miR-4692, hsa-miR-4697-3p, hsa-miR-4697-5p, hsa-miR-4699-3p, hsa-miR-4707-3p, hsa-miR-4707-5p, hsa-miR-4710, hsa-miR-4711-3p, hsa-miR-4719, hsa-miR-4722-3p, hsa-miR-4722-5p, hsa-miR-4723-3p, hsa-miR-4724-5p, hsa-miR-4728-5p, hsa-miR-4731-5p, hsa-miR-4733-3p, hsa-miR-4739, hsa-miR-4742-5p, hsa-miR-4745-5p, hsa-miR-4748, hsa-miR-4750-3p, hsa-miR-4753-3p, hsa-miR-4756-3p, hsa-miR-4756-5p, hsa-miR-4757-5p,
hsa-miR-4760-3p, hsa-miR-4763-3p, hsa-miR-4763-5p, hsa-miR-4764-5p, hsa-miR-4767, hsa-miR-4768-3p, hsa-miR-4769-5p, hsa-miR-4770, hsa-miR-4776-3p, hsa-miR-4784, hsa-miR-4786-3p, hsa-miR-4786-5p, hsa-miR-4787-5p, hsa-miR-4789-3p, hsa-miR-4789-5p, hsa-miR-4793-3p, hsa-miR-4793-5p, hsa-miR-4795-5p, hsa-miR-4796-3p, hsa-miR-4798-5p, hsa-miR-4799-5p, hsa-miR-4802-3p, hsa-miR-483-5p, hsa-miR-485-5p, hsa-miR-493-5p,
hsa-miR-495-3p, hsa-miR-497-5p, hsa-miR-5007-3p, hsa-miR-5007-5p, hsa-miR-5008-5p, hsa-miR-500a-3p, hsa-miR-5010-5p, hsa-miR-5011-5p, hsa-miR-503-5p, hsa-miR-505-3p, hsa-miR-508-5p, hsa-miR-5087, hsa-miR-5089-5p, hsa-miR-510-3p, hsa-miR-511-3p, hsa-miR-511-5p, hsa-miR-512-3p, hsa-miR-513b-3p, hsa-miR-513b-5p, hsa-miR-515-3p, hsa-miR-5186, hsa-miR-5187-5p, hsa-miR-5188, hsa-miR-5189-3p, hsa-miR-5189-5p,
hsa-miR-5191, hsa-miR-5192, hsa-miR-519a-3p, hsa-miR-519b-3p, hsa-miR-519c-3p, hsa-miR-519d-3p, hsa-miR-519e-3p, hsa-miR-520a-3p, hsa-miR-520b-3p, hsa-miR-520c-3p, hsa-miR-520d-3p, hsa-miR-520e-3p, hsa-miR-520g-3p, hsa-miR-520h, hsa-miR-526b-3p, hsa-miR-532-5p, hsa-miR-543, hsa-miR-544a, hsa-miR-545-5p, hsa-miR-548ac, hsa-miR-548ae-3p, hsa-miR-548ah-3p, hsa-miR-548aj-3p, hsa-miR-548aj-5p, hsa-miR-548al,
hsa-miR-548am-3p, hsa-miR-548aq-3p, hsa-miR-548at-5p, hsa-miR-548av-5p, hsa-miR-548aw, hsa-miR-548az-5p, hsa-miR-548bb-3p, hsa-miR-548d-3p, hsa-miR-548f-5p, hsa-miR-548g-5p, hsa-miR-548h-3p, hsa-miR-548j-3p, hsa-miR-548k, hsa-miR-548m, hsa-miR-548n, hsa-miR-548q, hsa-miR-548s, hsa-miR-548t-5p, hsa-miR-548x-3p, hsa-miR-548x-5p, hsa-miR-548z, hsa-miR-550a-3-5p, hsa-miR-550a-5p, hsa-miR-551a, hsa-miR-551b-3p,
hsa-miR-551b-5p, hsa-miR-5579-3p, hsa-miR-558, hsa-miR-5581-5p, hsa-miR-5582-5p, hsa-miR-5583-5p, hsa-miR-5587-3p, hsa-miR-5588-3p, hsa-miR-5589-5p, hsa-miR-561-3p, hsa-miR-567, hsa-miR-5683, hsa-miR-5684, hsa-miR-5688, hsa-miR-5689, hsa-miR-5690, hsa-miR-5692b, hsa-miR-5692c, hsa-miR-5696, hsa-miR-5703, hsa-miR-573, hsa-miR-574-3p, hsa-miR-575, hsa-miR-576-5p, hsa-miR-5787,
hsa-miR-579-3p, hsa-miR-582-3p, hsa-miR-582-5p, hsa-miR-583, hsa-miR-590-3p, hsa-miR-596, hsa-miR-600, hsa-miR-603, hsa-miR-605-5p, hsa-miR-606, hsa-miR-6069, hsa-miR-607, hsa-miR-6072, hsa-miR-6084, hsa-miR-6086, hsa-miR-6088, hsa-miR-6089, hsa-miR-612, hsa-miR-6127, hsa-miR-6129, hsa-miR-613, hsa-miR-6130, hsa-miR-6131, hsa-miR-6132, hsa-miR-6133,
hsa-miR-614, hsa-miR-615-3p, hsa-miR-618, hsa-miR-619-5p, hsa-miR-631, hsa-miR-634, hsa-miR-640, hsa-miR-642b-5p, hsa-miR-646, hsa-miR-647, hsa-miR-6499-3p, hsa-miR-6499-5p, hsa-miR-650, hsa-miR-6506-5p, hsa-miR-6507-5p, hsa-miR-651-3p, hsa-miR-6511a-5p, hsa-miR-6511b-5p, hsa-miR-6513-3p, hsa-miR-6514-3p, hsa-miR-6516-5p, hsa-miR-655-5p, hsa-miR-659-3p, hsa-miR-660-3p, hsa-miR-661,
hsa-miR-664b-3p, hsa-miR-665, hsa-miR-670-5p, hsa-miR-6721-5p, hsa-miR-6724-5p, hsa-miR-6727-3p, hsa-miR-6728-5p, hsa-miR-6731-3p, hsa-miR-6731-5p, hsa-miR-6735-5p, hsa-miR-6736-3p, hsa-miR-6739-3p, hsa-miR-6742-3p, hsa-miR-6743-3p, hsa-miR-6744-3p, hsa-miR-6745, hsa-miR-6746-5p, hsa-miR-6747-3p, hsa-miR-6748-5p, hsa-miR-6749-5p, hsa-miR-675-5p, hsa-miR-6752-3p, hsa-miR-6754-3p, hsa-miR-6754-5p, hsa-miR-6755-5p,
hsa-miR-6756-5p, hsa-miR-6757-5p, hsa-miR-6758-5p, hsa-miR-676-5p, hsa-miR-6760-5p, hsa-miR-6763-3p, hsa-miR-6765-3p, hsa-miR-6766-5p, hsa-miR-6767-3p, hsa-miR-6769a-3p, hsa-miR-6769b-3p, hsa-miR-6770-5p, hsa-miR-6771-5p, hsa-miR-6773-5p, hsa-miR-6778-3p, hsa-miR-6779-5p, hsa-miR-6780a-5p, hsa-miR-6781-5p, hsa-miR-6783-3p, hsa-miR-6785-5p, hsa-miR-6787-3p, hsa-miR-6788-5p, hsa-miR-6790-3p, hsa-miR-6791-5p, hsa-miR-6793-3p,
hsa-miR-6794-3p, hsa-miR-6795-3p, hsa-miR-6795-5p, hsa-miR-6797-5p, hsa-miR-6801-3p, hsa-miR-6804-3p, hsa-miR-6804-5p, hsa-miR-6806-3p, hsa-miR-6807-5p, hsa-miR-6808-5p, hsa-miR-6809-3p, hsa-miR-6810-3p, hsa-miR-6811-3p, hsa-miR-6811-5p, hsa-miR-6813-3p, hsa-miR-6814-5p, hsa-miR-6817-3p, hsa-miR-6821-3p, hsa-miR-6825-5p, hsa-miR-6826-3p, hsa-miR-6830-3p, hsa-miR-6831-5p, hsa-miR-6836-3p, hsa-miR-6836-5p, hsa-miR-6837-3p,
hsa-miR-6837-5p, hsa-miR-6838-5p, hsa-miR-6839-5p, hsa-miR-6841-3p, hsa-miR-6842-3p, hsa-miR-6846-5p, hsa-miR-6847-3p, hsa-miR-6847-5p, hsa-miR-6848-5p, hsa-miR-6849-3p, hsa-miR-6852-5p, hsa-miR-6854-5p, hsa-miR-6856-5p, hsa-miR-6858-5p, hsa-miR-6860, hsa-miR-6865-3p, hsa-miR-6869-5p, hsa-miR-6871-5p, hsa-miR-6873-3p, hsa-miR-6875-3p, hsa-miR-6876-5p, hsa-miR-6878-3p, hsa-miR-6878-5p, hsa-miR-6879-5p, hsa-miR-6883-5p,
hsa-miR-6884-5p, hsa-miR-6887-3p, hsa-miR-6887-5p, hsa-miR-6891-3p, hsa-miR-6892-3p, hsa-miR-6893-5p, hsa-miR-6894-3p, hsa-miR-7-5p, hsa-miR-7106-5p, hsa-miR-7108-3p, hsa-miR-7109-5p, hsa-miR-711, hsa-miR-7110-3p, hsa-miR-7112-5p, hsa-miR-7114-3p, hsa-miR-7151-3p, hsa-miR-7152-5p, hsa-miR-7156-5p, hsa-miR-7158-3p, hsa-miR-7159-5p, hsa-miR-7160-3p, hsa-miR-7160-5p, hsa-miR-7162-3p, hsa-miR-7515, hsa-miR-758-3p,
hsa-miR-759, hsa-miR-761, hsa-miR-765, hsa-miR-7843-5p, hsa-miR-7847-3p, hsa-miR-7855-5p, hsa-miR-7977, hsa-miR-802, hsa-miR-8054, hsa-miR-8064, hsa-miR-8066, hsa-miR-8071, hsa-miR-8072, hsa-miR-8079, hsa-miR-8084, hsa-miR-8085, hsa-miR-8485, hsa-miR-877-3p, hsa-miR-877-5p, hsa-miR-887-5p, hsa-miR-888-3p, hsa-miR-889-3p, hsa-miR-890, hsa-miR-892b, hsa-miR-892c-5p,
hsa-miR-9-3p, hsa-miR-9-5p, hsa-miR-922, hsa-miR-92a-3p, hsa-miR-92b-3p, hsa-miR-93-3p, hsa-miR-93-5p, hsa-miR-939-3p, hsa-miR-940, hsa-miR-942-3p, hsa-miR-95-5p, hsa-miR-98-3p, hsa-miR-98-5p
